Gene list: Ovary OVCAR-8/ADR BTO:0004189 0h P003846-1
Species: Homo sapiens
Database: Enrichr library ProteomicsDB 2020
Set type: proteins with high abundance in a cell line or tissue by mass spectrometry
Resource: https://www.proteomicsdb.org/

Genes (207):
PSMG4, POLI, ATF7, SEMA3C, SERPINA1, TRIO, SLC12A4, TFPI2, SNX14, NHERF2, ETS1, CAND2, PGAM1, CAV2, DEGS1, PHGDH, IGHG1, CHORDC1, HMGA1, ARHGAP39, DUSP12, RBM23, ABCF1, YIF1B, TRAM2,
CBFA2T2, CCDC126, NT5E, TRIM59, HSD11B2, TBX3, ADAT1, CFL2, POSTN, PDSS1, CDA, MT2A, SREBF2, PLAUR, NOCT, PPP2R5E, NUCB2, JUN, ARMC7, EXOSC5, MANSC1, KCTD10, PRKAG2, FBXL18, FADS3,
PYROXD1, SYNCRIP, EPHA2, BCCIP, LIN37, ARL8B, CKS2, SERPINC1, SNRNP35, CDC42SE1, RCE1, CCND1, MLKL, EHD1, SH3RF1, CAP2, PICALM, STARD13, CD59, SMURF2, GCLM, LUM, UAP1, REXO2, MAFF,
FBXO11, CDV3, TMEM50A, DAPK3, BARD1, SNX7, EXOSC3, ASB6, SDC2, TMEM14C, NUTF2, MPRIP, FBLN1, PLXNA2, LRRC14, CTSB, B3GLCT, SEPTIN3, G3BP1, TGFBI, SNRPD3, ADARB1, PANX1, PHF21A, AGPAT2,
NDEL1, RGL2, HBA2, GDA, SAV1, NR2F2, MBOAT2, SEC23A, PPT2, PLCB4, SNAPC1, GRPEL2, ZBTB2, SERPINF1, HSPA13, DIABLO, TMBIM6, NEDD8, CAV1, DOHH, SLC7A5, KDM6A, BCOR, LATS1, BANF1,
FABP5, LEPROTL1, SQSTM1, TF, ACTN1, ALB, TTC21B, HPX, FAAP100, MAOA, PLEKHG4, SETD7, REST, MGAT2, FCER1G, TNRC6C, LMTK2, CAPZA1, CEP41, CYC1, EPB41L3, SNX24, LRRC8C, YPEL5, MT-CYB,
EPC1, TMEM43, CASZ1, SNX16, CD81, HIF1AN, HNRNPF, FHL2, LYST, RPS27A, MAGOH, SIK2, CRK, PHF12, NUP205, TUBB8, FLNC, KATNAL1, MYADM, TSEN15, SLC35A3, UCHL1, EFEMP1, APOA1, SENP6,
TPCN1, HBB, LARP6, HSPA4L, EVI5, RPS26, INA, GTF2IRD1, PLAC8, LYRM2, THG1L, SERPINE1, PPP1R14C, TNRC18, CSNK1G1, LRIF1, AHDC1, FOSL1, USP40, KIF11, NXT1, AMOTL2, AP2A2, CLGN, POP5,
FKBP1A, TPPP3, TUBA1C, F2, SERPINB2, TRERF1, PIN1
